Uridine diphosphate glucose
Homo sapiens, Harmonizome dataset HMDB Metabolites of Enzymes

Link: http://www.hmdb.ca/metabolites/HMDB00286
Set type: metabolite
Association: protein-metabolite associations by manual literature curation
Measurement: association by literature curation

Genes (16):
GYS1 UGDH PLOD3 TREH UGP2 GALE GALT SI ENPP3 NUDT14 ALG5 GYS2 UGCG GYG2 ENPP1 GYG1
